Organism: Homo sapiens
Source: CellMarker 2.0
Tissue: Peripheral blood
Condition: normal

Marker genes (1):
- ALDH1A2 (aldehyde dehydrogenase 1 family member A2): experiment (PMID 31865194)

Cell type: Stem cell, Peripheral blood
Cell Ontology: CL:0000034
Papers: NFATc1+CD31+CD45- circulating multipotent stem cells derived from human endocardium and their therapeutic potential. Biomaterials 2019 (PMID 31865194)
